GO term: quinone reductase (NADPH) activity
Species: Dictyostelium discoideum
Database: Gene Ontology annotations
Description: Catalysis of the reaction: 2 a quinone + NADPH + H+ = 2 a 1,4-benzosemiquinone + NADP+.
Identifier: GO:0003960
Synonyms: NADPH:quinone reductase activity
Parent terms: is a NADPH dehydrogenase activity; is a oxidoreductase activity, acting on NAD(P)H, quinone or similar compound as acceptor
Aspect: molecular function
Evidence codes: IBA biological aspect of ancestor; IEA electronic annotation

Genes annotated directly (1):
- DDB_G0271884 (alcohol dehydrogenase): enables, IEA; IBA
